# BBSome binding

Organism: Mus musculus
Source: Gene Ontology annotations
Aspect: molecular function
Evidence codes: IBA biological aspect of ancestor; IDA direct assay; IEA electronic annotation; ISO sequence orthology

Binding to a BBSome complex.

Genes annotated directly (2):
- Iqcb1 (IQ calmodulin-binding motif containing 1): enables, IEA; ISO
- Dzip1 (DAZ interacting protein 1): enables, IDA PMID:27979967; IBA; IEA; ISO

Identifier: GO:0062063
Parent terms: is a protein-containing complex binding
